Organism: Mus musculus
Source: miEAA, NPInter mature

microRNAs (2):
mmu-miR-6240 mmu-miR-709

microRNA set: Cdk2
